medullary carcinoma with lymphoid stroma of breast
Homo sapiens, DisGeNET, all sources

UMLS: C2211694
Class: Neoplastic Process

Score below 0.1, mostly text-mined (10):
- BRCA1 (BRCA1 DNA repair associated)
- TP53 (tumor protein p53)
- ACTB (actin beta)
- ERBB2 (erb-b2 receptor tyrosine kinase 2)
- ESR1 (estrogen receptor 1)
- KRT5 (keratin 5)
- OTUD4 (OTU deubiquitinase 4)
- BCL2L14 (BCL2 like 14)
- ANTXR1 (ANTXR cell adhesion molecule 1)
- SCGB3A1 (secretoglobin family 3A member 1)
